# hirschsprung disease

Organism: Homo sapiens
Source: Enrichr library OMIM Expanded
Set type: genes associated with a disease
Resource: http://www.omim.org/downloads

Genes (87):
ADCY1 ADCY2 ADCY5 ADORA2A ADRB2 AHR AIP AKAP13 APC ARHGEF4 ARNT AXIN2 BUB1 CAV1 CAV3 CCND1 CDK1 CDX2 CEBPA CGA CREB1 CREBBP CRHR1 CSNK2A1 CSNK2A2
CTBP1 CTNNB1 CXCR2 DRD1 DRD2 EDN3 EDNRB EGFR EP300 FOS FUS GDNF GIPC1 GNAI2 GNAQ GNAS GTF2B HDAC2 HMGA2 HNF1A HNF1B HNF4A HSCR6 HSCR7 HSCR9
HSP90AA1 IGF1R IQGAP1 JAK1 JAK2 KPNA2 L1CAM LHB LHCGR MEN1 NCOR2 NFKB1 NHERF1 NR2F1 OPRD1 PHOX2B PIK3R1 PLAG1 POU2F1 PPARA PPP2CA PRKACA PTGIR PTK2 PTPN13
PTPRK PTPRU RELA RET RGS18 SMAD1 STAT3 TFAP2A THRA TSHB TSHR VIPR1
